Organism: Rattus norvegicus
Source: Gene Ontology annotations
Aspect: molecular function
Evidence codes: EXP inferred from experiment; IBA biological aspect of ancestor; IDA direct assay; IEA electronic annotation; ISO sequence orthology

Genes annotated directly (1):
- Xdh: enables, IDA PMID:15878860; IDA (part of AMP catabolic process; part of xanthine catabolic process; occurs in cytosol; occurs in liver) PMID:1619276; EXP PMID:17301076; IDA PMID:2387845; 3 more

GO term: xanthine dehydrogenase activity
Catalysis of the reaction: xanthine + NAD+ + H2O = urate + NADH + H+.
Identifier: GO:0004854
Parent terms: is a oxidoreductase activity, acting on CH or CH2 groups, NAD or NADP as acceptor
